Disease: pyoderma gangrenosum
Species: Homo sapiens
Database: Rat Genome Database disease ontology annotations
Description: An idiopathic, rapidly evolving, and severely debilitating disease occurring most commonly in association with chronic ulcerative colitis. It is characterized by the presence of boggy, purplish ulcers with undermined borders, appearing mostly on the legs. The majority of cases are in people between 40 and 60 years old. Its etiology is unknown.
Identifier: DOID:8553
Parent terms: is a pyoderma; is a chronic ulcer of skin; is a vascular skin disease
Child terms with annotated genes: PAPA syndrome (2)
Evidence codes: EXP inferred from experiment; IAGP association of genotype and phenotype; IEP expression pattern

Genes annotated directly (9):
- MMP9 (matrix metallopeptidase 9): IEP PMID:21658319
- MASP2 (MBL associated serine protease 2): IAGP from ClinVar PMID:25741868
- PSTPIP1 (proline-serine-threonine phosphatase interacting protein 1): EXP from CTD PMID:27106250
- MMP2 (matrix metallopeptidase 2): IEP PMID:21658319
- NLRP3 (NLR family pyrin domain containing 3): EXP from CTD PMID:27106250
- MC4R (melanocortin 4 receptor): IAGP from ClinVar PMID:10199800
- IL2RA (interleukin 2 receptor subunit alpha): IAGP from ClinVar PMID:23261300
- NOD2 (nucleotide binding oligomerization domain containing 2): EXP from CTD PMID:27106250
- MEFV (MEFV innate immunity regulator, pyrin): EXP from CTD PMID:27106250

Further genes annotated to more specific terms (1):
IL1B
